Organism: Homo sapiens
Source: ChEA3 tissue library, prostate
Content: genes co-expressed with the factor in samples of this tissue

Co-expressed genes (300):
NSMCE1, DYRK4, WASHC3, TMEM219, PSME1, PKIG, SNRPD2, MYL6, COX7A1, TSNAXIP1, UQCR10, PDK2, HCST, CD81, REM1, LRRC23, IGLV8-61, CHURC1-FNTB, PMM1, CES1P1, SNCG, TYROBP, PPP1R14A, SPAG7, HCFC1R1,
BIRC7, TRPT1, KAT5, TCEA2, RIT2, CTD-2587H24.4, SGF29, EGFL6, FABP4, RHOXF1, CTD-2528L19.4, AURKC, LGALS12, SEL1L2, RARRES2, CES5A, DEFB124, PSD, MAMSTR, AC002985.3, CIDEA, TSKS, COX7A2, HAND1, RP11-578F21.6,
NSMCE4A, IFT46, HAS1, SLC5A7, CTD-2026G22.1, CEACAM21, SLN, KRT83, XPNPEP2, BTBD16, HSPA12B, TH, SLC39A12, CTSF, PGLS, NT5C3AP1, RP5-874C20.8, RNF130, CH17-224D4.2, PTGS1, IL13, EVPLL, ZIM2, S100A6, RP3-369A17.6,
CD9, TBX20, RTF2, NOP10, PRMT2, SPINK4, ABI3, FXYD6-FXYD2, SYN1, GLT1D1, SH3GL1P3, TCEAL9, VIP, CASR, GNA14, TMEM258, ARPC4-TTLL3, ING4, ATOX1, GSTM1, GPX4, LAMTOR2, WDR25, TFPT, RTN2,
ANGPTL5, EIF1, GFRA3, PTPRA, ART5, PRDX5, ZNF222, BCO1, SHD, TNNI2, SNX31, ZNF77, DHRS12, ZFYVE21, CASTOR1, OCEL1, AC084219.2, NUBP1, RP11-343C2.11, ODAD4, LGI4, PRMT1, DYNC1I1, VASP, DCTN2,
SAT2, GET3, NPAS1, RALBP1, DNAAF11, CCDC178, ZNF833P, COMMD6, SMIM26, IL34, GSTK1, SLC13A2, ZNF34, MANBAL, MROH2A, BFSP1, NR1H4, RFXANK, SKAP1, PRIMPOL, HLA-DRB1, COPE, RP11-244E17.1, PIWIL4, CAT,
AOC4P, POP5, IFFO1, INMT-MINDY4, UQCRC1, MTCP1, RIBC1, WDR49, RNF25, BLVRB, CES1, RPL28, C11orf52, NCAPH2, PLAAT5, MYOZ1, SLC35D2, PPIB, STMN2, TRAPPC1, AC008074.1, GAL3ST1, NAALADL1, UBE2M, VDAC3,
RABAC1, TNNT3, CYYR1, UXT, TEX264, ATP13A4, PKD2L1, CTC-260E6.2, ARHGEF25, RPS16, SNTA1, CLU, EIF3L, DRC10, NTHL1, RAD23A, NYAP1, INTS14, SLC6A12, TTLL1, ENKD1, RNF167, CXXC1, LARP7, MTIF3,
MSANTD3-TMEFF1, CPNE6, TLE5, TULP2, PIH1D1, TMEM176B, RASGEF1C, AC002310.11, ARHGDIB, PPP1R36, TCEAL1, CLNS1A, UFSP2, EIF2D, LDB1, RAB3IL1, SCG5, SEZ6L, ATP5MC2, CCDC61, CD19, CSNK1A1P1, DNAJC4, PEX11G, GAP43,
SLC2A8, PQBP1, PARN, LENG1, COMMD7, CHCHD6, MFGE8, DYNLRB1, MRPL53, PTS, SAMM50, ZNF143, PFDN5, RSPO2, MAT2B, KAT8, ZMAT2, EGFL7, CCDC102A, PMF1-BGLAP, FHL1, RBM34, ADCY8, XAB2, CBY1,
FAM32A, GPR108, TNFSF12, TAFAZZIN, ZNF202, PPM1M, ALKBH3, MYL6B, KCNJ12, CRB2, TMED1, PSMB7, STX4, DCP1B, ALG1L1P, RBP1, AIMP1, BATF, BCL7C, COA3, MYO18B, ST3GAL4, FKBP8, DYNLL1, TRIM21,
SERF2, STYXL1, CUTA, BAD, ZHX1-C8orf76, KCNIP1, LHPP, ODAM, PARD6A, DNAAF19, ZNF622, TMEM25, SYS1-DBNDD2, AUP1, VAMP8, VPS16, HTRA1, MRPS22, BEX3, NIPSNAP3B, SAAL1, COG4, INTS9, MRPL39, NRBP1

Transcription factor: THYN1 (thymocyte nuclear protein 1)
